Organism: Homo sapiens
Source: Rat Genome Database disease ontology annotations
Evidence codes: EXP inferred from experiment; IAGP association of genotype and phenotype

Genes annotated directly (2):
- MCPH1 (microcephalin 1): EXP from CTD; IAGP from ClinVar; IAGP from OMIM; 12 more
- WDR62 (WD repeat domain 62): IAGP from ClinVar PMID:25741868

Disease: primary autosomal recessive microcephaly 1
A primary autosomal recessive microcephaly that has material basis in homozygous or compound heterozygous mutation in the MCPH1 gene on chromosome 8p23.
Identifier: DOID:0070285
Synonyms: MCPH1; PCC syndrome; premature chromosome condensation syndrome; premature chromosome condensation with microcephaly and mental retardation
Parent terms: is a autosomal recessive primary microcephaly
